Organism: Homo sapiens
Source: Gene Ontology annotations
Aspect: cellular component
Evidence codes: IBA biological aspect of ancestor; IEA electronic annotation

Genes annotated directly (3):
- JUP (junction plakoglobin): part of, IEA
- TCF7L2 (transcription factor 7 like 2): part of, IBA
- CTNNB1 (catenin beta 1): part of, IEA

Further genes annotated to more specific terms (1):
- TCF4 (transcription factor 4)

GO term: catenin-TCF7L2 complex
A protein complex that contains a catenin and TCF7L2 (TCF4), binds to the TCF DNA motif within a promoter element, and is involved in the regulation of WNT target gene transcription.
Identifier: GO:0071664
Synonyms: catenin-TCF4 complex
Parent terms: is a nuclear protein-containing complex
Child terms with annotated genes: beta-catenin-TCF7L2 complex (3); gamma-catenin-TCF7L2 complex (1)
